heart conduction disease
Homo sapiens, DISEASES (Jensen lab), knowledge channel; confidence from 1 to 5

A cardiovascular system disease that involves the heart's electrical conduction system.

Identifier: DOID:10273
Synonyms: conduction system disorder; heart rhythm disease
Parent terms: is a heart disease
Child terms with annotated genes: Brugada syndrome (16); short QT syndrome (4); sinoatrial node disease (3); atrial fibrillation (21); catecholaminergic polymorphic ventricular tachycardia (6); progressive familial heart block (4); Wolff-Parkinson-White syndrome (1)

Genes annotated directly (3):
- ZFHX3 (zinc finger homeobox 3): confidence 4, UniProtKB-KW
- TBX5 (T-box transcription factor 5): confidence 4, UniProtKB-KW
- NPPA (natriuretic peptide A): confidence 4, AmyCo; UniProtKB-KW | confidence 5, MedlinePlus

Genes annotated directly: confidence 5, MedlinePlus | confidence 4, UniProtKB-KW (19):
ABCC9, CACNA1C, CACNB2, GJA5, GPD1L, HCN4, KCNA5, KCND3, KCNE2, KCNE3, KCNJ2, KCNQ1, MYL4, NUP155, SCN1B, SCN2B, SCN3B, SCN4B, SCN5A

Genes annotated directly: confidence 5, MedlinePlus (17):
- CACNA2D1 (calcium voltage-gated channel auxiliary subunit alpha2delta 1)
- CALM1 (calmodulin 1)
- CALM2 (calmodulin 2)
- CALM3 (calmodulin 3)
- CASQ2 (calsequestrin 2)
- KCNE5 (potassium voltage-gated channel subfamily E regulatory subunit 5)
- KCNH2 (potassium voltage-gated channel subfamily H member 2)
- KCNJ8 (potassium inwardly rectifying channel subfamily J member 8)
- LMNA (lamin A/C)
- MYH6 (myosin heavy chain 6)
- NKX2-5 (NK2 homeobox 5)
- PRKAG2 (protein kinase AMP-activated non-catalytic subunit gamma 2)
- RANGRF (RAN guanine nucleotide release factor)
- RYR2 (ryanodine receptor 2)
- SLMAP (sarcolemma associated protein)
- TECRL (trans-2,3-enoyl-CoA reductase like)
- TRPM4 (transient receptor potential cation channel subfamily M member 4)
